negative regulation of peptide secretion
Homo sapiens, Harmonizome dataset GO Biological Process Annotations 2015

Any process that stops, prevents, or reduces the frequency, rate, or extent of peptide secretion. (Gene Ontology, GO_0002792)

Link: http://amigo.geneontology.org/amigo/term/GO:0002792
Set type: biological process

Genes (36):
ACVR1C, ADRA2A, BMP8A, CARTPT, CD74, CRH, CRHBP, DRD2, FAM3D, FKBP1B, GHRL, GHSR, HADH, HMGCR, INHBB, IRS1, KCNJ11, LEP, MIDN, NDUFAF2, NPFF, PDE8B, PFKL, PIM3, PPP3CA,
PRKN, PSMD9, PTPN11, REST, SFRP1, SIRT4, SREBF1, STXBP5L, SYTL4, UCP2, UTS2
